19855078-TableS3c
Homo sapiens, Harmonizome dataset GeneSigDB Published Gene Signatures

Study: PMID:19855078
Link: http://genesigdb.org/genesigdb/signaturedetail.jsp?signatureId=19855078-TableS3c
Set type: PubMedID
Association: gene-PubMedID associations by PubMedID of publication reporting gene signature
Measurement: association by data aggregation

Genes (17):
DOHH, MORF4L2, GK, TLX3, KALRN, SMYD5, TMEM41B, SLC35A2, TFB1M, PAPOLB, COQ10B, CHID1, HDAC6, ZBTB33, RUSC2, GPR50, ZMYM3
